Phenotype: decreased cell population growth on galactose carbon source (part 1 of 2)
Species: Schizosaccharomyces pombe
Database: PomBase single-locus phenotype annotations
Description: A vegetative cell population growth phenotype in which cell growth is decreased relative to normal in a medium containing galactose as the carbon source.
Identifier: FYPO:0000251
Synonyms: decreased vegetative cell growth on galactose carbon source; reduced cell growth on galactose carbon source
Parent terms: is a decreased vegetative cell population growth
Child terms with annotated genes: abolished cell population growth on galactose carbon source (19)

Genes whose perturbation gives this phenotype (446):
- leu5: leu5delta (deletion, cell growth assay) PMID:27887640
- rad55: rad55delta (deletion, cell growth assay) PMID:27887640
- SPOM_SPCC417.09C: sdr1delta (deletion, cell growth assay) PMID:37787768
- mlo1: mlo1delta (deletion, cell growth assay) PMID:37787768
- srb11: srb11delta (deletion, cell growth assay) PMID:37787768
- sdo1: sdo1delta (deletion, cell growth assay) PMID:27887640
- SPOM_SPBC530.02 (transporter): SPBC530.02delta (deletion, cell growth assay) PMID:37787768
- nup60: nup60delta (deletion, cell growth assay) PMID:27887640
- cbp3: cbp3delta (deletion, cell growth assay) PMID:37787768
- cox5 (cytochrome c oxidase subunit V): cox5delta (deletion, cell growth assay) PMID:37787768
- sds21: sds21delta (deletion, cell growth assay) PMID:27887640
- rcr1: rcr1delta (deletion, cell growth assay) PMID:37787768
- cdt2: cdt2delta (deletion, cell growth assay) PMID:27887640
- ssp2: ssp2delta (deletion, cell growth assay) PMID:37787768
- SPOM_SPBC3B8.08: SPBC3B8.08delta (deletion, cell growth assay) PMID:37787768
- ach1: ach1delta (deletion, cell growth assay) PMID:27887640; ach1delta (deletion, cell growth assay) PMID:37787768
- rpl1001: rpl1001delta (deletion, cell growth assay) PMID:37787768
- car2: car2delta (deletion, cell growth assay) PMID:27887640
- erd101: erd101delta (deletion, cell growth assay) PMID:27887640
- nif1: nif1delta (deletion, cell growth assay) PMID:37787768
- pds5: pds5delta (deletion, cell growth assay) PMID:37787768
- SPOM_SPAC27D7.11C: SPAC27D7.11cdelta (deletion, cell growth assay) PMID:37787768
- mpf2: mpf2delta (deletion, cell growth assay) PMID:27887640
- atg44: atg44delta (deletion, cell growth assay) PMID:37787768
- rtt106: rtt106delta (deletion, cell growth assay) PMID:37787768
- SPOM_SPBC685.03: SPBC685.03delta (deletion, cell growth assay) PMID:27887640
- sdh3: sdh3delta (deletion, cell growth assay) PMID:37787768
- reg1: reg1delta (deletion, cell growth assay) PMID:37787768
- arp42: arp42delta (deletion, cell growth assay) PMID:27887640
- arp5: arp5delta (deletion, cell growth assay) PMID:37787768
- cbp8: cbp8delta (deletion, cell growth assay) PMID:27887640; cbp8delta (deletion, cell growth assay) PMID:37787768
- end4 (clathrin adaptor End4): end4delta (deletion, cell growth assay) PMID:27887640
- SPOM_SPAC4H3.04C: SPAC4H3.04cdelta (deletion, cell growth assay) PMID:37787768
- ips1 (GIDA family tRNA uridine 5-carboxymethylaminomethyl modification enzyme): ips1delta (deletion, cell growth assay) PMID:37787768
- bgs4: bgs4delta (deletion, cell growth assay) PMID:27887640
- dhx29 (ATP-dependent RNA/DNA helicase): dhx29delta (deletion, cell growth assay) PMID:37787768
- SPOM_SPCC11E10.09C: SPCC11E10.09cdelta (deletion, cell growth assay) PMID:37787768
- SPOM_SPBPB10D8.06C: ssu3delta (deletion, cell growth assay) PMID:27887640
- lsc2: lsc2delta (deletion, cell growth assay) PMID:27887640; lsc2delta (deletion, cell growth assay) PMID:37787768
- mmd1: mmd1delta (deletion, cell growth assay) PMID:27887640
- met6: met6delta (deletion, cell growth assay) PMID:27887640
- dbl2: dbl2delta (deletion, cell growth assay) PMID:27887640
- bun62: bun62delta (deletion, cell growth assay) PMID:27887640
- grh1: grh1delta (deletion, cell growth assay) PMID:37787768
- amf1: amf1delta (deletion, cell growth assay) PMID:27887640
- gpd1 (glycerol-3-phosphate dehydrogenase Gpd1): gpd1delta (deletion, cell growth assay) PMID:27887640
- med13: med13delta (deletion, cell growth assay) PMID:37787768
- rpl29: rpl29delta (deletion, cell growth assay) PMID:27887640
- atg3: atg3delta (deletion, cell growth assay) PMID:37787768
- meu43: meu43delta (deletion, cell growth assay) PMID:27887640
- pmp31: pmp31delta (deletion, cell growth assay) PMID:27887640
- arp10: arp10delta (deletion, cell growth assay) PMID:27887640
- plb3: plb3delta (deletion, cell growth assay) PMID:37787768
- mug111 (protein mug111): mug111delta (deletion, cell growth assay) PMID:27887640
- rmt2: rmt2delta (deletion, cell growth assay) PMID:37787768
- ayr1: ayr1delta (deletion, cell growth assay) PMID:27887640
- urk1: urk1delta (deletion, cell growth assay) PMID:27887640
- ptf2: ptf2delta (deletion, cell growth assay) PMID:37787768
- ppr8 (PPR repeat-containing protein Ppr8): ppr8delta (deletion, cell growth assay) PMID:21727087
- cmc2 (cytochrome c oxidase biogenesis protein cmc2): cmc1delta (deletion, cell growth assay) PMID:37787768
- ccs1: ccs1delta (deletion, cell growth assay) PMID:37787768
- rsc1: rsc1delta (deletion, cell growth assay) PMID:27887640; rsc1delta (deletion, cell growth assay) PMID:37787768
- aly3 (arrestin-related substrate adaptor Aly3): aly3delta (deletion, cell growth assay) PMID:37787768
- SPOM_SPNCRNA.628: SPNCRNA.628(732-1573) (partial_nucleotide_deletion, Overexpression, cell growth assay) PMID:34984977
- fkh2: fkh2delta (deletion, cell growth assay) PMID:27887640
- pud1: pud1delta (deletion, cell growth assay) PMID:37787768
- mms2: mms2delta (deletion, cell growth assay) PMID:37787768
- mhf2: mhf2delta (deletion, cell growth assay) PMID:27887640
- SPOM_SPBC1289.14: SPBC1289.14delta (deletion, cell growth assay) PMID:27887640
- cox18: cox18delta (deletion, cell growth assay) PMID:37787768
- mst2: mst2delta (deletion, cell growth assay) PMID:27887640
- SPOM_SPAC57A10.07: SPAC57A10.07delta (deletion, cell growth assay) PMID:37787768
- rad17: rad17delta (deletion, cell growth assay) PMID:37787768
- hrp1: hrp1delta (deletion, cell growth assay) PMID:37787768
- deg1: deg1delta (deletion, cell growth assay) PMID:27887640
- plb1: plb1delta (deletion, cell growth assay) PMID:27887640; plb1delta (deletion, cell growth assay) PMID:37787768
- yta12: yta12delta (deletion, cell growth assay) PMID:37787768
- SPOM_SPBC23G7.14: SPBC23G7.14delta (deletion, cell growth assay) PMID:37787768
- omh6: omh6delta (deletion, cell growth assay) PMID:27887640
- fmt1: fmt1delta (deletion, cell growth assay) PMID:27887640; fmt1delta (deletion, cell growth assay) PMID:37787768
- msa1: msa1delta (deletion, cell growth assay) PMID:37787768
- gyp2: gyp2delta (deletion, cell growth assay) PMID:37787768
- rhp6: rhp6delta (deletion, cell growth assay) PMID:37787768
- zip2: zip2delta (deletion, cell growth assay) PMID:37787768
- cys11: cys11delta (deletion, cell growth assay) PMID:27887640
- sdh2: sdh2delta (deletion, cell growth assay) PMID:37787768
- SPOM_SPBPB10D8.07C (transporter): ssu4delta (deletion, cell growth assay) PMID:27887640
- SPOM_SPAC323.04: SPAC323.04delta (deletion, cell growth assay) PMID:27887640
- SPOM_SPAC9.07C: SPAC9.07cdelta (deletion, cell growth assay) PMID:27887640
- pfl8: pfl8delta (deletion, cell growth assay) PMID:27887640
- fsf1: fsf1delta (deletion, cell growth assay) PMID:37787768
- coq6: coq6delta (deletion, cell growth assay) PMID:27887640
- coa5: coa5delta (deletion, cell growth assay) PMID:37787768
- SPOM_SPAC11D3.03C: SPAC11D3.03cdelta (deletion, cell growth assay) PMID:27887640
- mrf1: mrf1delta (deletion, cell growth assay) PMID:27887640
- shy1 (cytochrome c oxidase assembly protein Shy1): shy1delta (deletion, cell growth assay) PMID:27887640; shy1delta (deletion, cell growth assay) PMID:37787768
- ker1 (DNA-directed RNA polymerase I complex subunit Ker1): ker1delta (deletion, cell growth assay) PMID:37787768
- SPOM_SPAC11D3.16C: SPAC11D3.16cdelta (deletion, cell growth assay) PMID:37787768
- ppr6: ppr6delta (deletion, cell growth assay) PMID:21727087
- uge1: uge1delta (deletion, cell growth assay) PMID:42030144
- tom7: tom7delta (deletion, cell growth assay) PMID:27887640; tom7delta (deletion, cell growth assay) PMID:37787768
- poz1: poz1delta (deletion, cell growth assay) PMID:27887640; poz1delta (deletion, cell growth assay) PMID:37787768
- lsc1: lsc1delta (deletion, cell growth assay) PMID:37787768
- get1: get1delta (deletion, cell growth assay) PMID:27887640; get1delta (deletion, cell growth assay) PMID:37787768
- tps2: tps2delta (deletion, cell growth assay) PMID:37787768
- SPOM_SPBC1773.04: SPBC1773.04delta (deletion, cell growth assay) PMID:37787768
- mef2: gfm2delta (deletion, cell growth assay) PMID:27887640
- chl1: chl1delta (deletion, cell growth assay) PMID:37787768
- SPOM_SPAC17A5.19: SPAC17A5.19delta (deletion, cell growth assay) PMID:37787768
- SPOM_SPBPJ4664.05: aig1delta (deletion, cell growth assay) PMID:37787768
- ppr1: ppr1delta (deletion, cell growth assay) PMID:21727087
- SPOM_SPAC1039.07C: SPAC1039.07cdelta (deletion, cell growth assay) PMID:37787768
- SPOM_SPAC17H9.06C: SPAC17H9.06cdelta (deletion, cell growth assay) PMID:37787768
- pho4: pho4delta (deletion, cell growth assay) PMID:27887640
- alm1: alm1delta (deletion, cell growth assay) PMID:37787768
- hos2: hos2delta (deletion, cell growth assay) PMID:37787768
- ath1: ath1delta (deletion, cell growth assay) PMID:37787768
- fra3: fra3delta (deletion, cell growth assay) PMID:37787768
- psg1: psg1delta (deletion, cell growth assay) PMID:37787768
- SPOM_SPCC737.04: SPCC737.04delta (deletion, cell growth assay) PMID:37787768
- atl1: atl1delta (deletion, cell growth assay) PMID:27887640
- meu22: meu22delta (deletion, cell growth assay) PMID:37787768
- SPOM_SPAC186.07C (hydroxyacid dehydrogenase): SPAC186.07cdelta (deletion, cell growth assay) PMID:37787768
- mug184: mug184delta (deletion, cell growth assay) PMID:37787768
- SPOM_SPAC4F10.17: SPAC4F10.17delta (deletion, cell growth assay) PMID:37787768
- gir2: gir2delta (deletion, cell growth assay) PMID:27887640
- sap14: sap14delta (deletion, cell growth assay) PMID:37787768
- mrh5: mrh5delta (deletion, cell growth assay) PMID:27887640; mrh5delta (deletion, cell growth assay) PMID:37787768
- crp79: crp79delta (deletion, cell growth assay) PMID:27887640; crp79delta (deletion, cell growth assay) PMID:37787768
- ggg1: ggg1delta (deletion, cell growth assay) PMID:27887640
- SPOM_SPCC18B5.05C: SPCC18B5.05cdelta (deletion, cell growth assay) PMID:37787768
- gms2: gms2delta (deletion, cell growth assay) PMID:37787768
- rgf1: rgf1delta (deletion, cell growth assay) PMID:27887640
- fbh1: fbh1delta (deletion, cell growth assay) PMID:27887640
- fil1: fil1delta (deletion, cell growth assay) PMID:37787768
- ptn1: ptn1delta (deletion, cell growth assay) PMID:27887640
- cch1: cch1delta (deletion, cell growth assay) PMID:27887640
- mba1: mba1delta (deletion, cell growth assay) PMID:27887640; mba1delta (deletion, cell growth assay) PMID:37787768
- ofd1: ofd1delta (deletion, cell growth assay) PMID:37787768
- ser2: ser2delta (deletion, cell growth assay) PMID:27887640
- omt2: omt2delta (deletion, cell growth assay) PMID:27887640
- SPOM_SPNCRNA.1154: SPNCRNA.1154+ (wild_type, Overexpression, cell growth assay) PMID:34984977
- SPOM_SPBC337.11: SPBC337.11delta (deletion, cell growth assay) PMID:37787768
- rps002: rps002delta (deletion, cell growth assay) PMID:37787768
- SPOM_SPBC428.15 (Obg-like ATPase): SPBC428.15delta (deletion, cell growth assay) PMID:27887640
- pmc3: pmc3delta (deletion, cell growth assay) PMID:37787768
- SPOM_SPCC24B10.03: SPCC24B10.03delta (deletion, cell growth assay) PMID:37787768
- ppr2: ppr2delta (deletion, cell growth assay) PMID:37787768; ppr2delta (deletion, cell growth assay) PMID:21727087; ppr2delta (deletion, cell growth assay) PMID:38499131
- ies2: ies2delta (deletion, cell growth assay) PMID:27887640
- SPOM_SPCC4B3.06C: SPCC4B3.06cdelta (deletion, cell growth assay) PMID:27887640
- gal1: gal1delta (deletion, cell growth assay) PMID:27887640; gal1delta (deletion, cell growth assay) PMID:37787768
- SPOM_SPAC10F6.14C: SPAC10F6.14cdelta (deletion, cell growth assay) PMID:37787768
- SPOM_SPBC21.03C: SPBC21.03cdelta (deletion, cell growth assay) PMID:37787768
- edc3: edc3delta (deletion, cell growth assay) PMID:27887640; edc3delta (deletion, cell growth assay) PMID:37787768
- pet127: pet127delta (deletion, cell growth assay) PMID:37787768; pet127+ (wild_type, Overexpression, cell growth assay) PMID:17292401
- nat2: nat2delta (deletion, cell growth assay) PMID:27887640
- SPOM_SPAC18G6.13: eas1delta (deletion, cell growth assay) PMID:27887640
- cid12: cid12delta (deletion, cell growth assay) PMID:27887640
- grx2: grx2delta (deletion, cell growth assay) PMID:27887640
- hem25: hem25delta (deletion, cell growth assay) PMID:27887640
- trx2: trx2delta (deletion, cell growth assay) PMID:27887640
- cqd1: cqd1delta (deletion, cell growth assay) PMID:37787768
- rho2: rho2delta (deletion, cell growth assay) PMID:27887640; rho2delta (deletion, cell growth assay) PMID:37787768
- exg2: exg2delta (deletion, cell growth assay) PMID:27887640
- mic19 (protein Mic19): mic19delta (deletion, cell growth assay) PMID:27887640
- ppr4: ppr4delta (deletion, cell growth assay) PMID:21727087
- SPOM_SPAC227.17C: rea1delta (deletion, cell growth assay) PMID:27887640
- mam301: mam301delta (deletion, cell growth assay) PMID:27887640
- toe1: toe1delta (deletion, cell growth assay) PMID:37787768
- mtf2: mtf2delta (deletion, cell growth assay) PMID:37787768
- cys2: cys2delta (deletion, cell growth assay) PMID:27887640
- coq10: coq10delta (deletion, cell growth assay) PMID:27887640; coq10delta (deletion, cell growth assay) PMID:37787768
- cap1: cap1delta (deletion, cell growth assay) PMID:37787768
- ups2: ups2delta (deletion, cell growth assay) PMID:27887640; ups2delta (deletion, cell growth assay) PMID:37787768
- gaf1: gaf1delta (deletion, cell growth assay) PMID:37787768
- jnm1: jnm1delta (deletion, cell growth assay) PMID:37787768
- SPOM_SPAPB2B4.06 (uncharacterized protein): SPAPB2B4.06delta (deletion, cell growth assay) PMID:37787768
- SPOM_SPBPB2B2.14C: SPBPB2B2.14cdelta (deletion, cell growth assay) PMID:37787768
- pus9: pus9delta (deletion, cell growth assay) PMID:27887640
- ndi1: ndi1delta (deletion, cell growth assay) PMID:27887640; ndi1delta (deletion, cell growth assay) PMID:37787768
- SPOM_SPBC1921.04C: SPBC1921.04cdelta (deletion, cell growth assay) PMID:37787768
- zta1: zta1delta (deletion, cell growth assay) PMID:37787768
- mug178: mug178delta (deletion, cell growth assay) PMID:27887640; mug178delta (deletion, cell growth assay) PMID:37787768
- pek1: pek1delta (deletion, cell growth assay) PMID:27887640; pek1delta (deletion, cell growth assay) PMID:37787768
- cox12: cox12delta (deletion, cell growth assay) PMID:37787768
- snx41: snx41delta (deletion, cell growth assay) PMID:37787768
- ect1: ect1delta (deletion, cell growth assay) PMID:37787768
- cbs2: cbs2delta (deletion, cell growth assay) PMID:37787768
- atb2: atb2delta (deletion, cell growth assay) PMID:27887640
- coa6: coa6delta (deletion, cell growth assay) PMID:37787768
- red1 (protein Red1): red1delta (deletion, cell growth assay) PMID:37787768
- ymc1 (transporter Ymc1): ymc1delta (deletion, cell growth assay) PMID:27887640; ymc1delta (deletion, cell growth assay) PMID:37787768
- set3: set3delta (deletion, cell growth assay) PMID:37787768
- png2: png2delta (deletion, cell growth assay) PMID:37787768
- arp9: arp9delta (deletion, cell growth assay) PMID:37787768
- cyc3: cyc3delta (deletion, cell growth assay) PMID:37787768
- puf1: puf1delta (deletion, cell growth assay) PMID:37787768
- ppr3: ppr3delta (deletion, cell growth assay) PMID:21727087
- ago1: ago1delta (deletion, cell growth assay) PMID:27887640
- atp12: atp12delta (deletion, cell growth assay) PMID:27887640
- cbh1: cbh1delta (deletion, cell growth assay) PMID:27887640; cbh1delta (deletion, cell growth assay) PMID:37787768
- amk2: amk2delta (deletion, cell growth assay) PMID:37787768
- rpl4301: rpl4301delta (deletion, cell growth assay) PMID:37787768
- pac2: pac2delta (deletion, cell growth assay) PMID:27887640
- dar2: dar2delta (deletion, cell growth assay) PMID:27887640
- efm2: efm2delta (deletion, cell growth assay) PMID:37787768
- mok14: mok14delta (deletion, cell growth assay) PMID:37787768
- meu13: meu13delta (deletion, cell growth assay) PMID:37787768
- emi5: sdh5delta (deletion, cell growth assay) PMID:37787768
- mug35 (protein mug35): mug35delta (deletion, cell growth assay) PMID:27887640
- ras1: ras1delta (deletion, cell growth assay) PMID:27887640
- ftm4: ftm4delta (deletion, cell growth assay) PMID:37787768
- nab3: nab3delta (deletion, cell growth assay) PMID:27887640
- cir2: cir2delta (deletion, cell growth assay) PMID:37787768
- rps1801: rps1801delta (deletion, cell growth assay) PMID:27887640
- leu1: leu1delta (deletion, cell growth assay) PMID:27887640
- atp10: atp10delta (deletion, cell growth assay) PMID:27887640
- atg1802: atg1802delta (deletion, cell growth assay) PMID:27887640; atg1802delta (deletion, cell growth assay) PMID:37787768
- rxt2 (Clr6 and Rpd3L histone deacetylase complex subunit Rxt2): rxt2delta (deletion, cell growth assay) PMID:37787768
- mug161: mug161delta (deletion, cell growth assay) PMID:27887640
- ght5: ght5delta (deletion, cell growth assay) PMID:37787768
- izh3: izh3delta (deletion, cell growth assay) PMID:37787768
- SPOM_SPCC191.10: SPCC191.10delta (deletion, cell growth assay) PMID:37787768
- SPOM_SPAC11D3.18C (carboxylic acid transmembrane transporter): SPAC11D3.18cdelta (deletion, cell growth assay) PMID:37787768
- rit1: rit1delta (deletion, cell growth assay) PMID:27887640
